Gene list: Hypertrichotic osteochondrodysplasia
Species: Homo sapiens
Database: Enrichr library Rare Diseases AutoRIF ARCHS4 Predictions
Set type: genes associated with a disease
Resource: https://amp.pharm.mssm.edu/geneshot/

Genes (200):
SNTA1, SGCA, TRDN, NPY6RP, RHOQ, WTIP, LDB3, TNS1, DST, SAMD4A, LPP, PDLIM5, DDR2, SYNPO, PEBP4, KBTBD12, LMOD2, SMPX, XIRP2, MYL9, LRRC39, TMEM38A, SLC41A1, DCAF6, MLIP,
TEAD1, TNNI3, FITM1, PERM1, DES, TPM2, LRRC14B, CSRP3, FRK, KANK2, PDE1C, SCN5A, NOS1, TTN, ALPK3, MAP4, SPEG, CH17-472G23.4, MYLK3, HSPB2-C11orf52, PYGM, CTNNA3, PDLIM3, CAND2, RPL3L,
UBR3, PDE4DIP, RYR1, PPFIBP1, PPP1R3C, GPD1L, NEB, TNNT3, COX6A2, OBSCN, PPP1R3A, RASL12, ACTN2, NNT, ALPK2, STARD13, DMD, JPH2, PPP1R12B, CACNA1S, MYO18B, KIF13A, HSPB7, SEMA5A, PTPRM,
CLIC5, SLC25A4, HSPB3, FBXO40, PDGFRB, ASB11, LMO7, SPHKAP, SVIL, KIF1C, SRL, MYH7, PGAM2, ENO3, POPDC1, PTPN3, LMCD1, SYNM, FABP3, CFL2, FAM241A, PGM5, CKM, LAMA4, PPP2R3A,
TXLNB, PLN, CORIN, FHOD3, FBXO32, ART3, PALLD, LAMB2, MYPN, SYPL2, CORO6, MYZAP, SULT1B1, ZYG11B, TBX5, CAVIN4, PARVA, APOBEC2, MB, ATP2A2, HHATL, MYL1, CKMT2, DLC1, LRRC2,
ACOT11, RYR2, MYL3, KLHL41, DHRS7C, FILIP1, AOPEP, MYOM1, SMYD1, CASQ1, SMTNL2, UNC45B, MYBPC1, PTP4A3, TCAP, ITGA1, ADSS1, LIMS2, ANKRD2, TMOD1, MYOM2, RP11-766F14.2, PALM2AKAP2, NRAP, NMRK2,
PAM, PKP2, SH3RF2, CMYA5, ASB10, MYOT, C10orf71, RBM24, XIRP1, FHL1, TECRL, NEBL, HRC, FRY, KLHL38, RNF115, NDUFS1, AC013461.1, HSPB6, SORBS2, MXRA7, SORBS1, TMEM182, FHL2, USP13,
HSPB8, SYNPO2L, ARHGEF12, CACNA1C, CASQ2, STYXL2, TRIM54, KLHL31, MYBPC3, FYCO1, TNNC1, SGCG, PLPP7, ANKRD1, MYOM3, MYLK, SETD7, TACC2, SLMAP, ADPRHL1, NEXN, SMCO1, LAMA2, POPDC2, ZBTB47
